Organism: Homo sapiens
Source: miEAA, GO Annotations indirect mature

microRNAs (30):
- hsa-miR-1277-5p
- hsa-miR-17-5p
- hsa-miR-190a-3p
- hsa-miR-218-1-3p
- hsa-miR-2276-5p
- hsa-miR-26a-2-3p
- hsa-miR-26a-5p
- hsa-miR-33a-5p
- hsa-miR-33b-5p
- hsa-miR-3680-3p
- hsa-miR-3692-5p
- hsa-miR-4326
- hsa-miR-4469
- hsa-miR-450b-5p
- hsa-miR-4635
- hsa-miR-4686
- hsa-miR-4691-5p
- hsa-miR-5011-5p
- hsa-miR-507
- hsa-miR-557
- hsa-miR-5585-3p
- hsa-miR-582-3p
- hsa-miR-6071
- hsa-miR-642a-5p
- hsa-miR-6507-5p
- hsa-miR-6749-3p
- hsa-miR-6792-3p
- hsa-miR-6882-3p
- hsa-miR-6892-3p
- hsa-miR-93-3p

microRNA set: extracellular matrix-cell signaling (GO:0035426)
